Organism: Mus musculus
Source: Rat Genome Database disease ontology annotations
Evidence codes: IAGP association of genotype and phenotype; ISO sequence orthology

Genes annotated directly (19):
- Aldh7a1 (aldehyde dehydrogenase family 7, member A1): ISO from ClinVar PMID:16199547
- Atp1a2 (ATPase, Na+/K+ transporting, alpha 2 polypeptide): ISO PMID:12953268
- Cacna1f (calcium channel, voltage-dependent, alpha 1F subunit): ISO from ClinVar PMID:10900517
- Csmd1 (CUB and Sushi multiple domains 1): ISO from ClinVar PMID:25741868
- Depdc5 (DEP domain containing 5): ISO from ClinVar PMID:25741868
- Diaph1 (diaphanous related formin 1): ISO from ClinVar PMID:25741868
- Gldc (glycine decarboxylase): ISO from ClinVar PMID:28492532
- Kansl1 (KAT8 regulatory NSL complex subunit 1): ISO from ClinVar PMID:25741868
- Kcnq2 (potassium voltage-gated channel, subfamily Q, member 2): IAGP from MouseDO; ISO from ClinVar PMID:18625963; ISO from CTD PMID:19380078
- Kcnq3 (potassium voltage-gated channel, subfamily Q, member 3): IAGP from MouseDO; ISO from ClinVar PMID:14534157
- Mocs1 (molybdenum cofactor synthesis 1): ISO from ClinVar PMID:25741868
- Nsd1 (nuclear receptor-binding SET-domain protein 1): ISO from ClinVar PMID:25741868
- Phgdh (3-phosphoglycerate dehydrogenase): ISO from ClinVar PMID:14645240
- Pnpo (pyridoxine 5'-phosphate oxidase): ISO from ClinVar PMID:19759001
- Polg (polymerase (DNA directed), gamma): ISO from ClinVar PMID:14635118
- Pura (purine rich element binding protein A): ISO from ClinVar PMID:25741868
- Scn2a (sodium channel, voltage-gated, type II, alpha): ISO from ClinVar PMID:18414213
- Slc35a2 (solute carrier family 35 (UDP-galactose transporter), member A2): ISO from ClinVar PMID:25741868
- Stxbp1 (syntaxin binding protein 1): ISO from ClinVar PMID:21770924

Further genes annotated to more specific terms (2):
- Atp1a3 (ATPase, Na+/K+ transporting, alpha 3 polypeptide)
- Nexmif (neurite extension and migration factor)

Disease: benign neonatal seizures
A neonatal period electroclinical syndrome that is characterized by tonic-clonic seizures in newborns occurring within the first seven days of life and ceasing within the first 15 weeks of life and has material basis in autosomal dominant inheritance of voltage-gated potassium channels or a chromosomal inversion.
Identifier: DOID:14264
Synonyms: benign neonatal convulsion; benign neonatal convulsions; Benign Neonatal Epilepsies; benign neonatal epilepsy; Benign Neonatal-Infantile Epilepsies; Benign Neonatal-Infantile Epilepsy
Parent terms: is a neonatal period electroclinical syndrome; is a Infant, Newborn, Diseases
Child terms with annotated genes: Benign Familial Neonatal Seizures, 2 (2); Benign Neonatal Epilepsy, 1 (4)
